Organism: Homo sapiens
Source: Harmonizome dataset GeneRIF Biological Term Annotations
Set type: biological term
Association: gene-biological term associations from literature-supported statements describing functions of genes
Measurement: association by literature curation

Genes (29):
- ADAM28 (ADAM metallopeptidase domain 28)
- ITGA2 (integrin subunit alpha 2)
- ADAM15 (ADAM metallopeptidase domain 15)
- MMP1 (matrix metallopeptidase 1)
- LEPR (leptin receptor)
- HBEGF (heparin binding EGF like growth factor)
- ADAMTS13 (ADAM metallopeptidase with thrombospondin type 1 motif 13)
- ADAM10 (ADAM metallopeptidase domain 10)
- MMP7 (matrix metallopeptidase 7)
- CXCL16 (C-X-C motif chemokine ligand 16)
- ADAM8 (ADAM metallopeptidase domain 8)
- ADRA1A (adrenoceptor alpha 1A)
- ADAMTS1 (ADAM metallopeptidase with thrombospondin type 1 motif 1)
- TFRC (transferrin receptor)
- FURIN (furin, paired basic amino acid cleaving enzyme)
- ADAM12 (ADAM metallopeptidase domain 12)
- NCR3LG1 (natural killer cell cytotoxicity receptor 3 ligand 1)
- ADAM9 (ADAM metallopeptidase domain 9)
- ADAMTS17 (ADAM metallopeptidase with thrombospondin type 1 motif 17)
- ADAM22 (ADAM metallopeptidase domain 22)
- ADAM33 (ADAM metallopeptidase domain 33)
- ADAM17 (ADAM metallopeptidase domain 17)
- PROCR (protein C receptor)
- SERPINE2 (serpin family E member 2)
- IL18 (interleukin 18)
- EGFR (epidermal growth factor receptor)
- FGF2 (fibroblast growth factor 2)
- VTN (vitronectin)
- CCBE1 (collagen and calcium binding EGF domains 1)

Gene set: disintegrin
